# PD178860

Organism: Homo sapiens
Source: Probes & Drugs

Targets (4):
- HTR1A (5-hydroxytryptamine receptor 1A): cellular pActivity 6.89
- SLC6A2 (solute carrier family 6 member 2): cellular pActivity 6.26
- SLC6A3 (solute carrier family 6 member 3): cellular pActivity 5.33
- SLC6A4 (solute carrier family 6 member 4): cellular pActivity 5.73
